Compound: CHEMBL130416
Species: Homo sapiens
Database: DSigDB
Evidence: Therapeutic Target Database

Inhibitor (4):
- GABRA1 (gamma-aminobutyric acid type A receptor subunit alpha1)
- GABRA2 (gamma-aminobutyric acid type A receptor subunit alpha2)
- GABRA3 (gamma-aminobutyric acid type A receptor subunit alpha3)
- GABRG2 (gamma-aminobutyric acid type A receptor subunit gamma2)
